protein localization to chromatin (GO:0071168)
Mus musculus, miEAA, GO Annotations indirect mature

microRNAs (22):
mmu-miR-125b-1-3p, mmu-miR-129-5p, mmu-miR-136-5p, mmu-miR-137-3p, mmu-miR-190a-5p, mmu-miR-214-3p, mmu-miR-216a-5p, mmu-miR-223-3p, mmu-miR-26a-5p, mmu-miR-26b-5p, mmu-miR-297a-5p, mmu-miR-329-3p, mmu-miR-344d-3p, mmu-miR-344e-3p, mmu-miR-362-3p, mmu-miR-362-5p, mmu-miR-410-3p, mmu-miR-449a-5p, mmu-miR-466i-3p, mmu-miR-7a-5p, mmu-miR-9-5p, mmu-miR-92a-3p
